Gene set: MP:0000690 absent spleen
Species: Mus musculus
Database: Enrichr library MGI Mammalian Phenotype 2017
Set type: genes associated with a phenotype

Genes (16):
Tcf21, Dnah5, Cfc1, Pcgf3, Sox11, Mks1, Pkd2, Wt1, Drc1, Nkx2-3, Ap1b1, Kat6a, Ift140, Tlx1, Foxh1, Pbx1
